Organism: Sus scrofa
Source: Gene Ontology annotations
Aspect: molecular function
Evidence codes: IEA electronic annotation

Genes annotated directly (2):
- BTRC (beta-transducin repeat containing E3 ubiquitin protein ligase): enables, IEA
- CRK (CRK proto-oncogene, adaptor protein): enables, IEA

Further genes annotated to more specific terms (48):
ABL1 ABL2 BCAR3 CBL CBLB CBLC CRKL FBXW7 FGR GRAP GRAP2 HCK IRS1 LCK LDLRAP1 LEO1 MAPK3 NEDD4 PCIF1 PIK3R1 PIK3R2 PIK3R3 PLCG2 PTPN11 PTPN3
PTPN5 PTPN6 RASA1 RTF1 SAMSN1 SCAF4 SCAF8 SH2D3A SH2D3C SHB SHC1 SHC3 SHD SHE SHF SLA2 STAP1 SYK VAV1 VAV2 YES1 YWHAZ ZDHHC18

GO term: protein phosphorylated amino acid binding
Binding to a phosphorylated amino acid residue within a protein.
Identifier: GO:0045309
Parent terms: is a phosphoprotein binding
Child terms with annotated genes: phosphotyrosine residue binding (40); phosphoserine residue binding (8); phosphothreonine residue binding (2)
